# Keshan disease

Organism: Drosophila melanogaster
Source: Alliance of Genome Resources disease annotations
Evidence codes: IEA electronic annotation

A nutritional deficiency that is disease characterized by a cardiomyopathy secondary to selenium deficiency.

Associated genes (7):
- Cyp18a1 (Cytochrome P450 18a1): marker via orthology, IEA based on CYP2C19 (Hsa)
- Cyp303a1 (Cytochrome P450 303a1): marker via orthology, IEA based on CYP2C19 (Hsa)
- Cyp304a1 (Cytochrome P450 304a1): marker via orthology, IEA based on CYP2C19 (Hsa)
- Cyp305a1 (Cytochrome P450 305a1): marker via orthology, IEA based on CYP2C19 (Hsa)
- Gpxl (Glutathione peroxidase-like): implicated via orthology, IEA based on GPX1 (Hsa)
- spo (spook): marker via orthology, IEA based on CYP1A1 (Hsa)
- spok (spookier): marker via orthology, IEA based on CYP1A1 (Hsa)

Identifier: DOID:0050083
Parent terms: is a cardiomyopathy; is a nutritional deficiency disease; is a Enterovirus Infections
